Organism: Homo sapiens
Source: miEAA, NPInter precursor

microRNAs (2):
hsa-mir-107, hsa-mir-29c

microRNA set: GYLTL1B
